Organism: Mus musculus
Source: CellMarker 2.0
Tissue: Fetal liver
Condition: normal

Marker genes (7):
- Afp (alpha fetoprotein): experiment (PMID 32690901)
- Anpep (alanyl aminopeptidase, membrane): experiment (PMID 32690901)
- Dlk1 (delta like non-canonical Notch ligand 1): experiment (PMID 32690901)
- Fxyd1 (FXYD domain-containing ion transport regulator 1): experiment (PMID 32690901)
- Gjb1 (gap junction protein, beta 1): experiment (PMID 32690901)
- Hnf4a (hepatic nuclear factor 4, alpha): experiment (PMID 32690901)
- Map3k12 (mitogen-activated protein kinase kinase kinase 12): reported as DLK; experiment (PMID 32690901)

Cell type: Hepatoblast, Fetal liver
Cell Ontology: CL:0005026
Papers: Comparative analysis of cell lineage differentiation during hepatogenesis in humans and mice at the single-cell transcriptome level. Cell research 2020 (PMID 32690901)
